# NKX2-1 (NK2 homeobox 1) (part 1 of 3)

Organism: Homo sapiens
Source: TFLink, small- and large-scale evidence

Targets (9724):
PIP, ZNF391, TRMO, SOX9, CPNE8, ADAP2, AACS, WNT7B, STRN, KLHL12, CMC2, TINF2, SAE1, PELI3, BCAP29, KMT5B, ZNF689, DEF6, DNAAF3, CUEDC2, KCTD12, DOCK6, SUGCT, TAX1BP3, RNF208,
USHBP1, TRPV2, ILF2, ERMN, RNH1, BROX, CTSO, FKBP1B, LUC7L3, RPS27L, TFEB, BIRC7, DHODH, ZNF146, KLHL40, TEX48, ZNF470, SCUBE2, SCAMP2, RPS13, CC2D1B, ZNF491, RBMS3, CDKL1, GIGYF2,
FOXL2, AKAP3, MSRB3, LMAN2, FAM81B, CPT1A, AP1S3, SNX1, MARCHF3, GGTLC1, KRTAP4-7, SREK1, HDGFL2, PFAS, ABCA12, CEBPZ, CITED2, PCDH9, ANAPC13, SPDL1, PDE9A, TAC4, ZC3H7A, BRI3BP, SELENOK,
CDH26, CCDC134, RTEL1, SAXO2, NDUFS6, NUMB, HES5, TCP11L2, ITGB5, IFNGR1, IPO13, CCDC174, LANCL1, SCYL2, TFB2M, PAFAH2, GTF2A2, NUMA1, LMBR1, NAP1L1, SBDS, SSBP4, AURKA, FH, PCYOX1,
ZNF226, ZNF224, ABCA4, TMEM230, SNORC, AEBP2, GRB2, CNPY2, CENPX, ST8SIA1, MTIF2, DPP3, MLKL, TADA2B, BLVRB, UBXN11, PLEKHG6, TPST2, USP16, DKKL1, AGAP3, ACTR1B, WDR3, CDV3, DMBT1,
CUX1, PROKR1, PLEKHB2, GEMIN5, PRC1, TSNAX-DISC1, PLSCR4, OR7A5, CDIP1, FDFT1, CPA4, UFSP1, UBTF, RTN3, CCNYL1, CWF19L2, ACTR10, VN1R4, FEZ2, TRIM37, KCNAB3, TRAJ6, ZCWPW2, C5AR2, LPIN2,
CEP126, ZDHHC13, DNAJB5, COLGALT1, HNRNPR, RINT1, NR2F1, PSMB10, ZDHHC1, RPS12, ADIPOR1, RNF6, RABGGTA, EFHB, TRAPPC6B, BCAP31, ERP44, MACF1, TMEM79, FOSL1, VAT1, ALDH6A1, ZNF518A, TNIP3, EFNA1,
MOGAT3, CDON, TIMM17A, NFATC4, ACVR2A, SOCS3, AKT2, PHACTR4, LGR5, KPNA3, AQP4, NSL1, ANGPTL4, LEPR, HSF4, ABRAXAS2, APLP2, LATS2, DCPH1, SMARCA1, SESN2, P3H1, MRPL54, ELOB, CLCNKB,
CCDC127, RCAN1, KRT18, ADK, TXNDC15, CELSR1, ABL1, CHRNA1, CHTOP, PGRMC1, NFATC2, QTGAL, MAPK3, TMEM222, CENPI, STRBP, STC2, COX18, UQCR11, NME6, WBP2, BOD1L1, DNAJC5, MEIOC, ADGRG6,
RBM19, IFT25, ZNF573, TPCN2, PHLPP2, MARCHF4, UTP14A, CDC42EP3, TMEM63A, SUOX, CAVIN3, ZNF525, PAMR1, LIN52, CCT6B, KRI1, TBCK, TMEM242, TTC39A, XDH, EEFSEC, TMEM138, FAM76B, RNF8, TIMM10B,
STAU2, TBC1D7, XBP1, TREX1, CFAP298, SUMF2, GNB1, GHITM, ARMC9, POLR1G, ENO3, INPP1, RRAGD, LAMA4, PARP2, SEC11A, NETO2, TMEM259, DSC3, UTRN, FOS, C11orf91, SLC5A3, ESYT3, INF2,
CDH24, MEAF6, NOCT, IMPA2, TMEM40, INSR, UBE3D, SIRT6, CFDP1, GALNT13, HMMR, PRMT8, VMA12, RASSF10, TMEM254, KCTD9, ITGB8, PLG, NOL11, TSPAN1, CYP4F22, HUS1, CACNB1, MICOS13, CCDC150,
WDTC1, ETV2, EBNA1BP2, RRM2B, TIMM50, HSPA13, RIN3, GBP2, DNAAF5, CXorf65, HEXB, ANKS3, KDM4D, ISY1, EIF1AD, TARBP2, DDB2, TCF7L2, LTAP1, PRPSAP2, ACBD3, ADSS1, CRYM, SOSTDC1, PABIR1,
CCDC66, TRAPPC9, SIT1, TMEM191B, PPM1E, SLC25A48, C1orf56, WDR26, TLNRD1, RPS24, DNAJB12, PDLIM1, PTDSS1, YKT6, BRDT, DNAH2, CENPM, TRAPPC2B, CHMP4B, SMIM31, CRISP3, GGA1, MISFA, ABHD18, ATP1B1,
TSHZ2, LINC03040, SMPD3, MROH6, FOXL1, MTMR2, EXOSC5, SFXN5, BRCC3, CACNA1S, ZP1, C14orf93, ZNF687, HEATR5A, OPN3, BIVM, ABCA3, TAF4, ZBTB37, HARBI1, EHMT1, ENC1, VSTM2A, SGMS2, EPB41L4B,
CCDC83, AP5S1, CSTPP1, ZNF165, LYSMD4, APOBEC1, NOA1, SMNDC1, ADPRM, CCNG1, CALHM3, H2BC17, BDH2, PYROXD2, C1GALT1C1, CDC50B, RAB11B, MED8, TTC33, XRCC4, TMEM187, TEAD1, HK3, SH3BP4, DNAJB9,
BDKRB2, TMX4, GDAP1, GTPBP2, IRS1, DRC9, CCP110, SLAMF7, PLK1, ELMOD2, DNAJC19, AP5M1, EPHB3, PPOX, SH3YL1, PAICS, CD109, BIVM-ERCC5, TTC9C, SCAF11, MIS12, DNAI3, DNAJC27, AASDHPPT, NIPSNAP1,
PROS1, AGPAT4, MYL6B, PITRM1, S100A5, BAD, TMEM51, CYP4F3, SYCP2, CRKL, REXO5, CMAS, TEX9, PEG10, PURB, PLXNA3, DUSP19, ASCC2, ZNRF3, IP6K1, TCOF1, DBP, CTF1, VPS51, NRGN,
ESM1, CALM3, NOL6, MYO15B, OGA, CCNL1, B4GALT4, MAPRE3, EFNA4, RC3H2, UCK1, ZNF571, HMG20B, AHCYL2, POLD4, METTL8, REPS1, WBP1, ADAP1, YY1AP1, CHD3, PACRG, TBC1D31, RBM28, MRE11,
WDR90, SYT5, TCP11, HSPG2, ZSCAN21, TTC6, NR2E3, MAP3K7, LYRM7, CFP, DCLRE1B, AARD, NKTR, WDR70, PCLO, TTLL4, ALDH7A1, ACOT8, TMEM238, ATP2A2, MBD5, HSPA5, PIH1D2, CENPS, CRTC2,
THAP1, SEC61G, ZNF714, SHTN1, LTC4S, SPATA6, ECI1, ZMIZ1, STXBP3, EPB41L1, PDF, TDP1, KRT5, GPR162, RBM6, NEK1, SF3B3, CSTF3, DYNC1H1, TMPRSS13, ZNF468, CNBP, DDX47, CEP97, FUBP3,
TMX2, PPT2, OSBPL7, LPXN, XKRX, MYBL1, RARS1, CCDC137, CTTNBP2NL, UQCR10, PLEKHA5, ATG101, GPC4, EIF2B5, CACNA2D4, ZNF524, HPS4, POFUT1, ZNF566, RASGEF1B, COX11, CCDC186, MTM1, C1orf116, ACSL3,
LRP2, ZNFX1, VILL, KCNJ10, BCL9L, MAP1LC3C, AP3B1, GTF2H4, PPP2R5D, VPS4B, NAA25, ZBTB45, KIF1C, UBE2E1, SLC38A4, TMEM59, NCAM1, NLRX1, IFIT2, PLEKHA1, GRWD1, TRMT10A, ZNF430, POLD1, NECAP2,
NEU1, PDCL3, NDUFA10, PER3, GCG, CNOT2, MGME1, MLF2, ENY2, SLC20A2, CDC25C, MRPL47, SELENOW, BLZF1, ZKSCAN3, DENR, PPP1R42, FMR1, EMP2, ITFG2, ARHGAP23, TENT5A, BCL2L14, DUSP23, DCLK1,
NT5C2, VGLL3, ZNF440, MLLT6, BEST3, NUDC, DNAJB2, SRRM5, CUL4A, EPC1, PLEKHN1, HSPE1-MOB4, MDC1, MYO1C, TMEM186, USP36, LSR, OSGIN1, COX8A, PPP1R35, MIER1, FBXO48, NREP, CSGALNACT2, COG3,
PRMT2, PLEKHH1, DENND10, RRAS, ZNF250, VDR, PGAP4, CA11, HRAS, GYG2, SENP3, ATG10, RPL12, TTC32, IDH3G, C2orf78, MAP3K13, KCNJ5-AS1, ARF1, ZNF548, AK6, MYO9A, YME1L1, RELCH, SDC4,
LRRC7, MZF1, ZNF772, ZNF367, FHL2, MS4A7, SEC24C, SCARF1, UBXN2B, BTG1, SUPV3L1, CHM, VSTM2L, LRRC40, TMEM14B, MAGED2, ANKRA2, PFKM, PET117, PTPRZ1, ACMSD, TINAGL1, WNT5A, PTAFR, DAND5,
SERINC5, ARMCX6, FUNDC1, SNCG, TRERF1, ID4, DDI2, PHF11, LAMA2, FCHO1, FGF14, DYNLT2, KAT14, TRAV9-2, SNTB1, HDHD5, HOXD1, ZNF326, METTL14, LRMDA, NFKB2, ZNF547, NPLOC4, ATAD2B, PIGBOS1,
POC1B, NVL, B3GALNT2, GNG3, GJB3, TMEM160, ZNF730, TIMMDC1, SNX14, NR1D1, ENPP3, ARHGAP27, NAV3, NCBP2L, E4F1, TSEN15, GOLPH3L, DDRGK1, PTPN14, GSDMA, ANKIB1, LTBP3, LYST, IRF6, NRDE2,
ABHD14A-ACY1, FAM13A, GOLGA7, CALM2, USP35, ITSN1, TLDC2, DCAF5, RCAN3, PRDM10, TMEM87B, CEP250, NBL1, CEP350, RNASE4, IRF7, ESRRA, FFAR4, CTDNEP1, RAF1, RASGRP3, GRIP1, HAPSTR1, PHLDB1, NANS,
MCMBP, C19orf73, PRR7, ANKRD2, INCENP, NKIRAS1, BBS9, USP21, IL20RB, MCM3, XPC, NYAP1, SERPINA1, ANKRD28, CAPZA2, MARK2, MTUS1, TRIM39, CASKIN2, OARD1, USP53, TXLNG, YIPF4, SNRPB2, CD68,
ADAM10, ELP6, SLC5A11, TEC, SLC39A11, TRAPPC12, MZB1, NKX3-2, TRAV12-2, DPAGT1, BBC3, LRRC45, PGAP3, TTPAL, CRYBG1, CTNNAL1, KLK6, LRRC15, MTMR9, ZBTB33, SPTBN5, SERHL2, TMBIM4, IL1R1, LSM5,
TBL1XR1, GAL3ST2, PLD6, CAMK2G, SLCO5A1, PPP1R3G, NCBP3, GK5, CHPF, MAP1A, SUV39H1, HK1, RALGAPB, OCIAD1, SF3B4, ACADM, VAMP1, FAM111A, NMNAT1, ERCC5, RBMX2, RPL28, RPL35A, PJA1, PTGES3L,
ISCA2, PPIA, TMPRSS11E, KDM7A, PSMC6, ZNF765, IMP3, CEMP1, ZNF135, PTHLH, IGF1R, POC5, SNX27, TMEM18, NME2, POP4, LCORL, GUSB, GNB1L, PLCD1, RNF38, TPCN1, CPM, INPP4B, CDS1,
HTR1D, IGLV4-69, GGT1, DESI1, DHX57, TMEM245, HOOK2, COG7, CRTC3, ZNF707, CLVS1, POLL, FNIP2, PNPLA2, TUSC1, NOL3, SLC49A4, GIGYF1, GFI1B, EPG5, MCRIP2, CACHD1, LDHA, RSAD1, GLRX2,
GIPC2, PTP4A2, DFFB, ZNF852, DHX35, BCL7A, PGGT1B, SECISBP2, NF1, GATD3B, PEX1, FBXO34, GMPR2, LPIN1, LRP3, PHYH, ADORA1, ZNF829, APH1A, PEX5, RBM18, KDM1A, SPAG16, TRIM26, CCAR2,
ADCY7, MSN, TACC2, SNX5, SPTBN1, OS9, SLC22A5, TBPL2, AHCTF1, RRAGC, IFNAR1, HDX, RBL1, CACFD1, HIF1AN, CABLES1, ZNF776, ID1, CHD9, ZNF879, TFDP2, KRT15, VDAC2, ZNF17, ZNF169,
IPO4, SLC2A13, TUBGCP2, TMEM219, ANKFN1, BRD8, NFYC, MAP3K6, POGLUT2, ISG15, PTP4A1, SLC35E3, NIBAN2, NABP1, URB1, LRRC75A, CDC26, IER3, POU2F1, POLR3GL, CFAP410, C15orf61, DNAJC17, STIL, DNAJB13,
MAP4, RTCA, PIWIL2, EXOSC6, CHRNA9, CCL22, ATXN10, NXPE2, TCF12, ACOX1, INTS13, NCBP2AS2, MED24, ECE1, COMMD7, FIBCD1, ARHGAP32, DDX39A, CNN3, NMT1, RPP14, LTBP4, DST, TAF3, TBC1D2,
PRKAA1, REXO1, MEN1, EMB, DBI, CBY1, H3-3A, DDX6, EDNRA, PEX2, AFAP1, PRSS12, GGH, CACNB4, LRR1, STAM2, DNAJC21, SERINC1, RBM4, ZSWIM7, CYP46A1, GFER, EPHB1, RRAD, TNRC6B,
PIK3R1, TJP2, SLC44A4, PDE7B, LOC730098, WDR31, RPL10A, TSPAN19, CDA, SH2B2, TMPPE, PSENEN, SOX11, AUNIP, JUND, PALLD, EHF, PRSS50, PDZD7, UBXN2A, LYSMD3, NOX5, HARS1, MRTO4, VAMP4,
PLAAT2, SNAP91, SINHCAF, RWDD1, ARPC5L, MAG, ATP6AP1L, TBC1D12, FCHSD2, BORCS7, KRT7, ZFP30, SOWAHB, STX7, RBM26, CALB2, FYN, SLC25A15, SLC39A9, POLR3E, ABCD3, EIF5, STKLD1, RNF10, FNBP1,
ZNF865, ATG13, SIN3B, AMFR, PRKAG1, SLC25A53, STAT4, DUSP13B, PTPN23, COA4, TOMM40, RAD21L1, PDCD2, RUVBL1, EYA3, PLEC, TMEM125, SETMAR, TMEM260, ANXA4, PI4KA, PPCS, SEMA3E, ZNF837, RNF40,
TXNRD1, TUT1, FAM168B, WNT1, SNRNP35, KIFBP, MDH1B, TSTD2, ATXN3, ACKR2, RGS10, EEF1G, ARPC1A, ATP1A4, SLC38A12, B3GNT7, RCC1, PHF20, UBA52, NELL1, HYCC2, PLK4, DDX43, GALE, ALDH18A1,
SRSF2, TRPV3, STRIP2, PLCZ1, ANKRD18A, ZDHHC6, ZNF8, ABHD13, IFT172, ZNF740, LRP5, CFAP91, FKTN, HERC4, SMOX, NDUFA5, INTS5, TRIM7, SELENOT, TUT7, PDIK1L, SMYD5, SPTBN4, SSPOP, PTPN21,
WASHC5, HAVCR1, ENKUR, UBASH3B, INTS4, LMF1, KRT4, KLRG1, SMAGP, RELA, FNBP4, TDG, ZHX2, TRIM66, ORC3, FCRL2, ZNF33A, ADIPOQ, TNIP1, MBOAT2, LFNG, ABCG2, TP53BP1, HGSNAT, CHP1,
COX6A1, TAFA2, AP2A1, SMIM36, LRP8, CUZD1, ATP5MG, TMEM218, FBXO15, RAPGEF5, TMEM53, FAM168A, PRPSAP1, ELAC2, RPS8, KIAA1328, CDC40, CTNNBL1, ZNF511, YIPF7, EEIG2, GNPTAB, ATXN2, ARK2N, SYNJ2BP,
MAT2A, ELL2, SPATA20, KLHL21, KLHL25, PIGH, INCA1, SWT1, GPC1, LMBRD2, FARP2, ABCB9, PARP8, ERO1B, CALCRL, DNAJC25, GPR137, DNAJC11, TOMM70, TMEM131, FAM47E, SRGAP2B, CYP2U1, MORF4L1, TNFAIP2,
COQ8A, NT5DC1, LIPT1, NR6A1, LINS1, PROSER3, OSTF1, TMTC1, RPS10, HJURP, ATP10D, ACVR1, SEPTIN10, PCF11, AATF, TRIM46, ITPA, ZNF821, CINP, METTL2B, SUGP1, REV1, R3HDM1, MED10, TTLL5,
SSR4, KDM2B, HIGD2A, SNAP29, SH2D3A, APEX2, CD8A, NCAPG, SLC15A4, NOP14, ROGDI, SRP54, SLC22A4, SPMAP2, KMT2C, HARS2, SLC2A11, PTS, MYC, STAG1, GINM1, MAML3, ZNF420, SRD5A1, MTMR3,
CYP4B1, DCAF16, SYS1-DBNDD2, RFFL, RPS28, ANKRD24, PHKA2, PDHA1, SHC3, TIGD6, MZT1, APOBEC3C, ACOT13, COL19A1, ZNF555, RBM24, MEA1, GLRX, LRRC59, SLC25A22, MOV10L1, ARHGAP28, PIM3, CASP2, PRSS3,
HS2ST1, UPF3B, ZNF696, DNAJA1, CDC25B, HMGB2, SRSF3, SCLY, TCN1, PPP3CA, SNRPD1, KRT16, RGS20, ARL14, SLC3A2, PFDN1, BCL10, FAABTP, EPOR, ZNF140, COMMD2, NIT2, TRA2B, MRPS17, NOL8,
MCU, DENND4B, ESPNL, SLC67A1-AS, SLC25A12, KTI12, OPA1, BPHL, NEXN, MREG, VSIG10, RBM39, NUBP1, GLRA3, NRDC, CRY1, POLR2H, MVB12A, DMRT2, PSMD4, HOXA1, TAFAZZIN, CREB3L2, FLOT1, WDFY3,
SIN3A, MRNIP, RTL10, LTBP2, DEPDC1, ARFIP2, ZNF574, PIK3R5, BCL6, SYTL1, KAZN, H2AC11, PGRMC2, CDH11, TIMM9, ORC5, NOSIP, AKAP11, PPM1B, ZNF300, RNFT2, TOMM20, ZHX1, SIGMAR1, KIAA0586,
AKAP6, METRNL, MYZAP, DOLPP1, SKIL, CHST10, TMED1, DACH1, ARPC4-TTLL3, USP2, COA3, BRF1, TELO2, INTS1, FOLH1, FER, GET3, TRIR, CDC42EP1, BICRAL, DCLRE1C, KHDRBS2, TMEM102, PIGG, ZKSCAN4,
NFKBIB, SUMO1, NEURL4, IPPK, GABRB3, SPATA17, DDX19B, GPR183, LSM14B, ZNF181, RHOD, EEF1A1, RGS16, RPAP2, ATP5ME, ITGA7, SARAF, ATG7, KDM6B, EWSR1, PXMP2, RELL2, QTRT2, B3GAT3, GLIPR1L1,
GCLM, CSRP2, TADA1, SPINT2, TIGD4, ZGRF1, HINT1, BACH2, ATF7-NPFF, C1orf105, PITPNM2, CAV1, CCDC88C, RPS27, MXRA7, H2AC20, SLC25A20, SSBP2, FSD2, AKAP13, CYTH3, NCOA4, TBP, TBC1D8B, MAZ,
INO80D, STPG2, IFITM10, ITFG1, PNP, GRAMD4, MPND, MAPK8IP3, IKZF4, POLA1, CXXC4, IFTAP, ENDOG, MTERF4, DDX54, CREBRF, JKAMP, ZBTB38, ZNF253, TMEM97, CHCHD6, SPAG17, DTNA, OTUD1, HLA-F,
CARF, AMIGO3, MATCAP1, GALNT9, MAP3K20, ACAA1, GIPR, MTFR1L, RABEPK, PPP2R3A, NUDT4, AOX1, PHGDH, KLHL20, HBS1L, TAB1, PABPC4, FMC1, FAM117A, SCN4B, MRPL4, SYT7, PLS1, BAZ1A, FN1,
LYPD1, IDH1, ZNF280C, KCTD10, GOT1, SLC4A4, RNF115, UNC45A, ANAPC7, ANKRD16, FBXW7, ADAMTS17, EMC6, LGR4, TXN2, SPATA32, ZNF350, ZNF641, PDX1, STK4, RAP1GDS1, IL1RAP, MTBP, S100A4, HCFC1,
RAB2B, PABIR2, EVPLL, MYOZ3, ZBP1, TPD52L1, MXI1, ORMDL2, NFE2L1, STARD5, ZSCAN5A, EIF4A1, COP1, SPATA7, VARS2, S100A2, ZMYND8, TSPAN4, MRPS28, SELL, RNF126, DYNLT1, TMEM9, ALKBH5, ERI2,
GALNT3, UGT2B28, DGLUCY, RPRM, SLF2, APOBEC3B, GTF2H1, TMA7, TRAPPC4, KDM5A, MALT1, GINS1, PARL, ASAH1, PROCA1, APC, ATP6V1F, CPT1C, LETM2, ACTRT3, SKIC8, SIX2, CLDN3, AP4E1, RUSC1,
BAP1, XPO6, HEATR6, PLEKHH2, SMDT1, WTAP, TMEM205, PLOD2, SCMH1, DSP, FIS1, AQP6, ZIC2, PRADC1, BARX2, RPL23A, EPS15, RNF20, SAMD4B, CAPN9, FOXRED1, DGKH, TMEM156, S100A11, NCBP1,
TXNDC16, PTER, INTS10, BRD10, ZNF451, ARSB, ZNF277, NOC3L, CD58, RXFP4, MYBPH, LRRC8E, ZNF737, STARD10, SMIM30, MVK, NOP53, PDXK, TMEM127, PLCE1, VPS52, SRPX2, ADAR, TATDN3, ADGRF3,
ZFYVE16, FGF1, CREB3, PAAT, HDAC8, DTWD1, DEDD2, IL17RC, MB, DHX30, MRPS27, ARMH3, MRPL38, ZNF223, GPR39, ANKRD13D, ARID2, SRSF9, HTR3A, KIAA0825, MRPL40, PCDHA4, NMNAT2, SNX8, SF3B6,
AK9, KPTN, GAS7, AIM2, PPIP5K2, CD300LG, XKR9, MCEE, YIPF5, TNFRSF10D, LRP10, SMIM10L2A, GCFC2, UNK, NBPF19, ELP4, CST6, CCDC190, GLTP, WDR46, SPAG1, CKAP5, PRSS16, CORO2A, GOLGA5,
KDM2A, NDUFB7, ELOVL1, TIMM44, IFI30, ZBTB7B, SNX30, ADGRE5, LYSMD1, GMPS, THNSL1, MCL1, SIDT2, VTI1B, THTPA, HAND1, AXL, CYP1B1, CALD1, CIB2, HERC5, PMAIP1, GSTA5, CAST, CRLF1,
CLHC1, NQO2, ARMH1, IL1A, LHFPL5, C12orf60, CEP104, ARMC2, PLK2, OSBPL3, PSMA3, ARF6, ST6GAL1, BAIAP2, CENPL, HMGA1, SPIDR, MAP7D1, NAT9, GON4L, ARCN1, TGS1, KIF13B, ZSCAN20, TBCB,
FERMT1, EVL, NSUN2, KIF25, NDST1, CLPTM1L, CREB3L4, NUDT6, LARP1, NABP2, ACLY, SLC66A3, RAB3GAP1, ZBTB4, MIGA2, ZNF570, IL20, SRP19, NDRG3, PIP5K1B, GPR141, CCDC6, TSR2, CLTB, UBE2Q1,
NAGA, C4orf54, PLCG2, DHX32, CHAMP1, ZNF486, RAB5C, ARHGAP40, PERP, TAF12, SPRED2, FAM3C, WDR33, ZNF10, MBTPS1, MSMB, VPS35L, RAD52, MUC20, ADAT2, TSR1, H2AZ1, EEF2K, IMMT, DCP2,
GMPPA, VPS37C, RRP9, AMOTL2, RDX, ACOT7, COL4A5, MCTP1, AGR2, COXFA4, IL36RN, GNA15, TMEM68, POLR2G, CTDSPL2, KIN, INAFM1, ZFP36, L3MBTL4, COMMD3, HDLBP, ARPC4, KRT6A, ZFP91-CNTF, SCN4A,
PTPRH, RHBDD1, FRRS1, RRP1, ATP8A1, DYNLL1, GPRC5A, ZC2HC1C, POT1, SLC30A7, ZNF784, ZNF589, SULT1C2, ZNF281, S1PR2, LOXL4, RMI1, GTF3A, CHMP5, UNC5B, OLFML3, MPZL3, PLEKHA3, TM4SF4, FBXO36,
TMED7, RBM34, SYNGR2, CCDC77, LARS2, LIMS1, MRPL20, PDLIM3, ASMTL, CDR2L, LPGAT1, VANGL1, ATP6V1G2, KIAA1671, GCHFR, RUSC2, MAPKAPK5, OTULIN, PDLIM7, PDGFD, GRHPR, MFN1, RBM45, COASY, EIF4H,
RAP2B, KCTD1, PTGER4, CD2BP2, MALL, ITIH4, FKBP10, PHLPP1, SPECC1, STX3, CYP19A1, IGF2BP3, WDR19, UQCC3, AFG2A, ZNF514, KIAA0319L, CD63, RAB3B, SLC25A25, COA5, SYTL2, MYBBP1A, PIK3CA, MAP9,
C2orf42, C1orf50, MEF2D, CNOT7, YAP1, ST3GAL2, THAP5, SPX, NIT1, ARSD, NFU1, LETMD1, VMAC, MGAT1, COL1A1, AGRN, SERTAD1, RANGAP1, TTC8, ZNF561, ULK3, YARS1, GLI4, PDCD6IP, EIF4EBP2,
TNNC2, ZBED11, CIB1, RAB1B, SDHAF3, PLEKHH3, LBX2, SP4, KCTD3, PRRG2, OSBPL9, SLPI, ZG16, MED20, GSDME, NCK1, LTK, CHSY1, TYMP, MRLN, EZR, JUN, NR2F6, PEPD, KMT2E,
MRPL44, HELT, POLR1B, SELPLG, NOSTRIN, RBMS2, ARHGAP26, ST7L, SLMAP, PLIN2, ARL1, NUDT5, RNF44, PLCXD2, B4GALT2, MSRB1, SLC27A1, FRAT1, TMEM115, TSPAN15, RALGAPA2, SLFN13, DNAJC24, ZFPL1, ACP3,
NME7, PCGF1, ARID3A, FBXO44, C5orf24, NECTIN4, CRIPAK, DCAF13, SHPK, AKR1B1, DDX5, TMEM171, GK, CPSF4, THUMPD2, GPANK1, CAPNS1, CCNO, ALDH3A2, KDM4C, MAP4K3, NAPRT, GPCPD1, DAD1, ZDHHC14,
ZNF395, RDH5, OGFOD1, MAX, EBAG9, CDYL, CCDC38, ZNF251, NAA30, SLC39A3, GNG12, UQCC4, EPCAM, SPOUT1, CRIP2, CCDC102B, CAMLG, CAMTA2, WDR1, MRPL37, BLOC1S2, IGSF9B, MAGEH1, METTL23, RSBN1,
SYNJ2BP-COX16, ARL14EPL, RILP, NT5M, UFL1, CD70, AGGF1, SENP1, ANKRD17, ARPC5, MKKS, MRPS6, MCM5, LCMT1, GPRASP3, SBSN, STPG1, CDC42SE1, SRCAP, ADGRF5, TACO1, ZNF132, ST13, TMEM106B, DYRK2,
SH3D19, ARIH2, ACAP2, HBQ1, EIF4E1B, BHLHE40, RPS16, DEXI, ZSCAN26, BICDL1, HSD11B1L, BTN3A2, COPG2, BAZ2A, GLUL, BZW1, AIP, COL24A1, CMPK2, SOHLH2, DYNC2H1, ZNF688, SLC25A33, SLC35F2, GOLPH3,
RPL8, IGLV1-51, PPP1R21, SCLT1, CLTCL1, TAOK3, PLCD3, GARNL3, SHOC2, PPIF, OAZ3, MCM4, PSMB8, MTHFR, USP12, MMP13, MITD1, AFP, SAXO6, PSCA, FOXP4, LTA4H, UBE2G1, TBC1D10B, ZWILCH,
TNFRSF10C, CENPO, ETFRF1, TCP1, TPRA1, EIF3H, AGL, VPS4A, GLS, GPX8, HOMEZ, DRG2, NKAPD1, MANSC4, MAN2B1, C19orf47, DNAJB1, CHMP4A, TOMM40L, SERPINB5, ITCH, ITGAE, PCDHB3, DDX24, BTBD19,
KBTBD7, SLIRP, TNPO1, AK5, DALRD3, FOSB, API5, WDR20, NALF2, KMT5A, TNFRSF9, PTPN6, GNS, FBXO11, ACAD11, RAD50, KBTBD2, IFT88, DOCK11, NUP210, FADS1, TPRKB, C21orf58, CYTIP, INO80B,
CLDN8, ZNF620, KLHDC2, WWC1, RGS22, CCT6A, KRTAP2-3, CMTR1, ULK4, SLC49A3, ACTN3, NDUFB4, HROB, NALCN, WBP11, TMEM134, ACAT1, RTL9, TBXAS1, LAMP1, YIPF1, TERF2IP, AKAP10, RHOA, SLC39A8,
TM7SF2, DICER1, ACBD4, HSBP1L1, ASB6, TMEM184B, ACAD10, NEK6, PAM, PER1, TRIB3, CEP70, ZW10, ZNF318, TEX52, ODF4, RC3H1, TLN2, USF3, DNMT3A, SPSB1, UQCC1, COL28A1, VWA8, COA1,
FAXC, KBTBD6, PROCR, PTPA, TOE1, CLDN4, ASDURF, TSPAN3, HMG20A, UST, COX16, ADAMTSL5, ZNF627, ERCC4, ZC3H12D, FARS2, MPDZ, ZNF814, ZNG1C, NAE1, TP53I3, GOLT1B, MFAP5, PGS1, CYB561A3,
TP63, BRCA1, ZNF23, TMEM41B, NTN4, GTF2B, TWSG1, HSF2, ARV1, CNR1, COX5B, STK26, MRPS11, ARHGEF4, CUTA, ZNF33B, MERTK, BTF3L4, SIRT4, UBE2D3, PUM1, FIG4, PARM1, CLDND1, ATG5,
ACCS, CRYZL1, FAM171B, SLCO2A1, HMOX1, NDUFA11, RBBP5, KAZALD1, MACIR, ZNF219, KIF13A, TUFM, ISG20, CBX6, CEMIP, PAF1, RPS6KA5, AP4B1, RPE, DYNC1LI1, FBXO31, DENND1C, KIF12, SPRY1, WDR55,
CCND3, INAFM2, WDR36, TIFA, ZMYM5, ZBED8, BAG6, C1QTNF9, TTC21B, PRICKLE4, SLC25A16, ZBTB5, CENPH, ILF3, C15orf62, EDN1, APOH, MRPS22, LCP1, RBM8A, TIMP3, KATNB1, TM4SF19, MECR, MAN2C1,
SON, BRWD3, ZMAT2, USP39, SARS1, ADAT3, DDX42, ANKRD53, THBS4, RAB38, ZNF670, TRAF2, BRK1, SIVA1, SNW1, RPP40, MARCKS, NIPA2, POGZ, PXYLP1, OSGEPL1, ZNF433, RAB27A, MEGF6, RPL23,
XAB2, TMEM52B, TRAFD1, COG1, MCM2, CTPS1, KIF20B, SERGEF, NUDT13, TPR, PPP1CC, PFKFB2, RAD1, PCNX2, ADPRHL1, GPAT4, SH3TC1, U2SURP, MDH1, TMEM35A, ZNF345, ANKRD13C, SREBF1, STMN3, FKBP9,
PRSS36, TMEM74B, TBC1D20, MRPL28, KIAA1586, RHOT2, MORC2, MMP24OS, DUSP5, GINS4, SLC7A2, BKGD, SNRPC, HEBP1, MTERF2, SEMA4F, SLC35F1, DHX34, RAN, KIAA0513, PGLS, NDUFAF6, IRF3, TMCC2, GDF9,
PRDM15, PHOSPHO2, HPSE, GPD1L, ZFC3H1, UBE2V1, ZC3H12A, PANK3, ATG16L1, SLC5A6, TNFSF9, CAVIN1, NSMAF, FBF1, ZHX1-C8orf76, GGPS1, P3H4, ACAN, CEP76, CDC27, LRP6, MRPL35, MGAT3, NOM1, MSMP,
ESR2, UBALD2, MAB21L3, POMP, RYR2, TRPC1, ZNF644, ZDHHC7, PLEKHM1, FAM81A, CSTF1, TMPRSS4, HMGXB3, ACE2, FAM111B, ZC3HAV1, ST3GAL6, NRP1, TAS2R14, AP2S1, PES1, TMEM223, TRPM7, WNK1, FYTTD1,
HIBADH, WFIKKN1, C12orf76, ZNF749, CLASP1, CD9, EFCAB7, VGLL4, ENOPH1, KBTBD3, ZNF43, KCNH8, NUDT19, TRMT2A, PKP4, MFAP4, ZNF671, ZNF138, SYPL1, ADGRL2, MRPL55, ATP5IF1, NIPAL3, MRPL22, ACTA2,
KMT2B, CYP39A1, CSNK1G3, SECISBP2L, KLHL27, STK25, COMMD6, MSLN, REEP3, FBXL19, TMEM161A, PLS3, RPL11, NAGK, STK16, CMC1, HLA-DMA, ZSCAN22, RBMS1, SEC22C, UNC13B, IRF1, ACTN1, SLC7A8, LAD1,
CRAMP1, TP53, BTG3, NKAP, PPP1R13L, ANP32B, OTUD5, ASRGL1, SPC24, CYTH2, NFXL1, MFAP1, ASXL2, CMTM8, CUL4B, ORC1, ILRUN, CDC50A, SEMA4B, SSR3, ZNF823, TAF1A, RPS6KB1, DGCR2, ZSCAN25,
RELL1, ZFAND2B, ALG1, FPGT, KRIT1, MRPL36, PPAN, MED17, MLLT3, DEMA1, UXT, PALM2AKAP2, IER5, STYXL1, ZNF225, EIF2AK1, RPL26, C4BPB, ADGRG1, SSH3, PSMD3, PPP2R5C, ARMC1, CAMSAP1, LRP11,
SOWAHD, DNAJC8, MAPK14, AKAP1, MECP2, SACK1G, ABHD17C, SHISA4, RPL27, POP5, TRMT13, PROM2, TBCD, MNT, ISCU, H2AJ, KDM4B, C11orf71, SELENOP, DNAJC14, PAXIP1, DTD1, DUS3L, SNIP1, FTL,
ZNF274, CPLANE2, BBS1, LDLRAP1, KREMEN1, NCS1, NOG, SBNO2, SLC25A30, SERPINI1, PHF21A, SIPA1L1, SLC38A6, GAPDHS, DPY19L1, SLC2A3, SETX, FBXO16, ATP2C1, KIF18A, NTF4, HPCAL4, BAK1, CNOT4, BEST1,
TOR1AIP2, SHC1, PPIL2, SNX25, P2RY2, SELENOM, DNMT3B, RPS3A, THEM4, PSMC3, IQCH, TFAP2C, GRN, ZEB1, PLXNA2, DXO, RPS2, GADD45A, SLC25A28, HSPA4, SCO2, HTD2, CASP4, SMAD4, TARBP1,
ACER2, ATP2B4, H4C1, CDKL3, SLC26A2, HHAT, APMAP, SLC16A7, PRMT5, PLXNB3, FOXD1, SMPD2, DUSP16, RCOR1, TBC1D22B, TFE3, TNFSF18, MMADHC, MAP3K5, ARRB2, CDCA7, LARP7, STAT2, AP1AR, ZDHHC5,
SUN2, MAFG, BNIP2, DHFR, XRN2, AKNAD1, FAT1, VAV1, PTTG1, STAT3, ZNF546, DUSP6, DLGAP4, ZNF100, TSLIG3C, CDC42, CENPQ, ARHGAP5, SYTL3, SMARCC1, EPHA7, BCKDHA, SPATA9, CLIC4, TOP3A,
DUT, ASNSD1, ZNF184, MTREX, CDCA8, KLK8, PARD3B, CRADD, PAQR5, MRPL16, SLCO4C1, DCBLD2, LRRCC1, RPL36, RDH10, LRFN4, PSME1, TXK, RIOK1, PITPNM1, GANAB, CGAS, CXCL3, ATP6V0A2, AJUBA,
HDGFL3, ZKSCAN5, NSFL1C, SEC16A, RAB11FIP2, SNRNP48, OLA1, TBL2, MPPE1, LRRC1, QPCTL, EBF2, LAMTOR3, NDUFS1, SF3B5, MYO1D, ZNF830, PTPRF, RABIF, CDK8, ANKHD1-EIF4EBP3, PIK3AP1, PAK1, SMIM35, ZNF266,
NT5DC2, SPIN3, CATSPER1, SGK3, NATD1, ZNF117, SEMA4D, PDIA5, NAA50, LAMTOR4, RPS11, METTL26, CEPT1, PYURF, RASA3, PML, MGP, THYN1, TUBA1B, COL14A1, SRRD, TMEM256, RASA1, GNAI3, LONP2,
SLC44A2, KBTBD8, SELE, DIAPH3, TRAPPC8, IL5, KIF21A, EXD1, EXOC1, VKORC1, THADA, EEF1E1, MED14, NPR1, TFG, MOK, PEX19, PPP3CB, ANKRD23, MAGOH, RAMP1, DIO1, TGM5, HNRNPUL1, ELMO3,
GABPB2, EHD1, ZBTB26, ARHGAP17, C10orf143, UBE2J2, ATP6V0D2, UCHL5, MRPL46, RAB8B, KLF10, FMO5, USP5, SRC, ATF7IP2, UPK3B, LNX1, TINAG, FGD6, ETHE1, MUS81, FXYD2, SEC23A, UTP15, CEP57L1,
CYB5R1, PBX4, CLU, H2BC12, PPIE, CNBD2, FAM131A, ATG4B, FAM151B, WASL, THAP12, ANKMY1, LIG1, RHOC, FXYD7, CEP95, MT2A, FOXA2, WBP4, PAK1IP1, CORO1C, SRPRA, BIRC5, ARHGEF1, OGDH,
DIS3L2, LSMEM1, CTSB, HLA-DQB2, PAX9, MMGT1, TMEM128, SOX21, KATNAL2, CHKB-CPT1B, PRKCE, FAM222B, LTV1, DYNLT4, GOLGA1, PIGF, FGF21, POLR3K, PGBD1, MAP3K12, SLC25A13, CA2, MS4A5, TPRN, RABAC1,
UBL7, RPL5, SLC38A1, SEC63, MAIP1, C3orf38, BTN3A3, CHCHD7, ZMYM2, MRPS18C, CLIP1, CPT2, ZNF670-ZNF695, ROPN1B, SMIM8, DHX36, SEC23IP, CAMP, DNMT1, TBC1D16, CELF6, EAF1, PRR12, YWHAZ, ZNF431,
RRS1, EFEMP1, PXT1, TBKBP1, PHACTR3, SCAMP1, GATM, MGA, ALPK1, BOK, ATP8B3, GNPAT, CERS2, MYLIP, LRRC8A, UGGT1, GDAP2, RPS26, PER2, HECW2, CEACAM7, TYMS, PDE12, CENPE, CROT,
CLN3, ST6GALNAC2, MTMR12, ZNF213, H2AC21, SLC25A24, FGGY, PPP6C, EXOC8, ACSL1, TMEM256-PLSCR3, RASEF, MPZL1, RIMKLB, MOSPD3, POFUT2, DEPDC5, IFT122, ANKK1, PCID2, SGTA, PRKACB, PRDM1, BCS1L, TRIM62,
SBK3, SYNPR, RNASE1, ONECUT2, PLA2G4B, VDAC3, SFR1, UBE4B, MMP1, SLC35E4, CEP135, CYP27B1, TKFC, ETV6, PLAGL2, AGPAT1, DBF4B, LMLN, TMEM161B, PTPN22, PTGFRN, COX7C, ZNF414, STX19, PLEKHG1,
UBXN4, COQ10A, SIPA1L3, NGEF, RPS15, BDH1, DHRS4, DNAJA2, AHNAK2, TUBD1, PHF19, MORF4L2, PPP1R1B, SUDS3, NAMPT, CCDC28A-AS1, HOXC5, SDC1, CAMKMT, ANKHD1, ZNF655, TDRKH, RBM48, ODF2L, ABI1,
NECTIN1, BTRC, HAGH, HMGCR, PFDN2, PPIL3, CYLD, TOX4, GALC, SOX2, ANXA2, TCEANC2, SPG11, NPHP3, RBP5, SLC35A5, MBD6, ERI3, SCO1, PEG3, NDUFA7, MPHOSPH10, ABHD11, PTPN1, CAMKK1,
PLA2G4D, ZNF329, DYRK1B, SIM2, RET, INHBA, SYCE2, SORT1, RNF212, ITGB1BP1, AK7, RBFOX2, KYAT1, SEMA6A, MEIG1, TRAIP, TMEM177, CTDSP2, RAB17, BCLAF1, CFAP58, LGMN, SCNM1, VPS37B, PPP1R18,
CDKN2B, TIGD1, SRD5A3, KHSRP, KLRD1, MNMIP1, CIC, NCBP2, MPV17L2, FAM3D, RPL37, PTCD2, TBX2, COPS4, NPAS2, HSD3B7, GTPBP4, IKBKG, CAV2, HSPB6, DMAP1, ZNF16, CIRSR, SYT17, SUSD4,
PSMA6, ZMYND11, VPS41, ZNF487, LTO1, ZNF789, PPP2R5A, LRRC41, INTS2, PPP1R14D, GBA1, SYT1, PHIP, M6PR, LRATD1, C4orf46, MAB21L4, ADGRV1, RNF24, TOP6BL, SNRPD3, MBIP, CLN6, COG4, ERLIN1,
AAAS, DCAF11, PRRC1, CHAF1B, DDX56, MGAT5B, AMZ2, ELAPOR2, KIF16B, DDX19A, ZNF362, STX16-NPEPL1, GARIN2, WDR24, ABCD1, FOXN2, POLR1H, WASHC3, EIF2D, POC1A, GULP1, APOO, PIGK, BTG2, EIF2B3,
TCAF1, KYAT3, THOP1, EIF4G1, PAPSS2, LAP3, SDE2, IL18R1, TRAPPC6A, RNF181, NOP16, ZFHX4, SRRM1, SLC35G6, FGD3, ZSCAN32, DRC3, PLAG1, GSR, STT3B, DCDC2B, NAGS, CFAP73, MAPKBP1, MTHFD1,
H1-2, NDRG1, TSACC, FBXW11, LCLAT1, SMIM7, GADD45B, SESN3, STK10, CLSPN, CENPF, DNAAF6, DHCR24, PPHLN1, FKBP7, PYY, ANKRD13B, NGLY1, STK38L, OIP5, TMPRSS6, OSBPL2, RIMS1, PLPP6, TSC1,
TNFSF15, FNIP1, ZNF439, FANK1, AAGAB, PTPRG, SYTL5, ROBO3, RBPJ, SDHA, WARS2, CASTOR3P, DHX8, EMP3, COMMD10, NME5, LHFPL2, NEDD1, FAM114A1, TAF15, METTL25, MPZL2, MOB4, NGDN, SYNE2,
NCOA3, OSBPL10, METAP2, MIGA1, CFAP68, ANKRD65, P3H2, SLC35E2B, RBL2, SACM1L, RHOF, CDKN2AIP, MTLN, HIBCH, ARHGEF12, ITPR3, GYS1, ESD, TRIP10, GOLIM4, ZNF568, TSSC4, ADGRL1, SRSF4, PTBP3,
KDM5D, CERS4, VCPKMT, C6orf141, DNPEP, PRKCD, TMEM126B, ZNF230, DEPDC4, RAB13, POM121L2, PIGS, SKP1, RAD17, IFT52, ZSWIM4, TREM1, IL6R, ZZZ3, NLK, RAPGEF3, LEMD1, AFG1L, LGALSL, GPR137C,
LENEP, PCCA, ABHD14B, CLNK, TAOK2, PCM1, FRA10AC1, PRH1, GALNT5, DOCK1, RALGPS2, NUCB1, AQP3, SDHAF1, THOC7, ADSL, PNPLA7, MARCHF8, STK3, RUNX1, ZNF444, RHOBTB3, POGK, GXYLT1, TRIP6,
BICD2, CELF1, ENKD1, CCT2, RBM27, MYH10, SLC50A1, ATAD3B, LYN, MAOA, ATP6V1E1, PTGES, TSPO, PCCB, NPFF, CNNM4, PPP1R37, EPHX1, CSKMT, ARHGEF18, TSPAN16, ERCC6L2, CAAP1, COG8, MXD1,
PCDHGA11, CD55, H1-3, YPEL5, HSPA8, IBA57, CDK11A, TMEM248, PKM, ARB2A, SSRP1, COXFA4L2, UPP2, PPP6R1, ZNF790, NBPF1, RAB31, TLCD1, AP3M1, RPS10-NUDT3, SNU13, CNDP2, BANF1, PRDX1, PIPOX,
TIA1, PIGA, RNGTT, KCMF1, CYCS, MPP7, RAD21, SLC66A1, WDR89, S100PBP, GABPB1, AKAP8L, PIP5K1C, BLTP2, IFT70B, NR2C1, FZD1, USP54, NOL4L, GEN1, ZYG11B, ANKRD42, CIDEB, HP1BP3, DHTKD1
